Set: Mitotic Prometaphase
Species: Homo sapiens
Database: Harmonizome dataset Reactome Pathways 2024
Description: The cell cycle phase in higher eukaryotes which follows mitotic prophase and during which the nuclear envelope is disrupted and breaks into membrane vesicles, and the spindle microtubules enter the nuclear region. Kinetochores mature on each centromere and attach to some of the spindle microtubules. Kinetochore microtubules begin the process of aligning chromosomes in one plane halfway between the poles. (Gene Ontology, GO_0000236)
Link: https://reactome.org/PathwayBrowser/#/R-HSA-68877
Set type: pathway
Association: protein-pathway associations from curated pathways
Measurement: association by literature curation

Genes (203):
ACTR1A AHCTF1 AKAP9 ALMS1 AURKB B9D2 BIRC5 BUB1 BUB1B BUB3 CCNB1 CCNB2 CCP110 CDC20 CDCA5 CDCA8 CDK1 CDK5RAP2 CENPA CENPC CENPE CENPF CENPH CENPI CENPK
CENPL CENPM CENPN CENPO CENPP CENPQ CENPS-CORT CENPT CENPU CEP131 CEP135 CEP152 CEP164 CEP192 CEP250 CEP290 CEP41 CEP43 CEP57 CEP63 CEP70 CEP72 CEP76 CEP78 CETN2
CKAP5 CLASP1 CLASP2 CLIP1 CNTRL CPAP CSNK1D CSNK1E CSNK2A1 CSNK2A2 CSNK2B DCTN1 DCTN2 DCTN3 DSN1 DYNC1H1 DYNC1I1 DYNC1I2 DYNC1LI1 DYNC1LI2 DYNLL1 DYNLL2 EML4 ERCC6L FIRRM
HAUS1 HAUS2 HAUS3 HAUS4 HAUS5 HAUS6 HAUS7 HAUS8 HDAC8 HSP90AA1 INCENP ITGB3BP KIF18A KIF2A KIF2B KIF2C KNL1 KNTC1 MAD1L1 MAD2L1 MAPRE1 MIS12 MZT1 MZT2A MZT2B
NCAPD2 NCAPG NCAPH NDC80 NDE1 NDEL1 NEDD1 NEK2 NEK6 NEK7 NEK9 NINL NME7 NSL1 NUDC NUF2 NUMA1 NUP107 NUP133 NUP160 NUP37 NUP43 NUP85 NUP98 ODF2
OFD1 PAFAH1B1 PCM1 PCNT PDS5A PDS5B PLK1 PLK4 PMF1 PPP1CC PPP2CA PPP2CB PPP2R1A PPP2R1B PPP2R5A PPP2R5B PPP2R5C PPP2R5D PPP2R5E PRKACA PRKAR2B RAD21 RANBP2 RANGAP1 RCC2
RPS27 SDCCAG8 SEC13 SEH1L SFI1 SGO1 SGO2 SKA1 SKA2 SMC1A SMC2 SMC3 SMC4 SPC24 SPC25 SPDL1 SSNA1 STAG1 STAG2 TAOK1 TUBA1A TUBA1B TUBA1C TUBA3C TUBA3E
TUBA4A TUBA4B TUBA8 TUBAL3 TUBB TUBB1 TUBB2A TUBB2B TUBB3 TUBB4A TUBB4B TUBB6 TUBB8 TUBB8B TUBG1 TUBG2 TUBGCP2 TUBGCP3 TUBGCP4 TUBGCP5 TUBGCP6 WAPL XPO1 YWHAE YWHAG
ZW10 ZWILCH ZWINT
